# SUIT-2

Organism: Homo sapiens
Source: Harmonizome dataset Klijn et al., Nat. Biotechnol., 2015 Cell Line Gene Expression Profiles
Set type: cell line
Association: gene-cell line associations by differential expression of gene across cell lines
Measurement: gene expression by RNA-seq

Human pancreatic cancer cell line. (BRENDA Tissue and Enzyme Source Ontology, BTO_0003493)

High expression (583):
FRMD8, HSPA12A, KIF5B, ENDOV, LMO4, POFUT3, PTGES3, COQ2, LOC100294145, PHLPP2, HSPA8, SPATA17, NABP2, LBR, ATP5F1B, SPTLC1, GCHFR, DTYMK, SLC1A1, POC1A, TTI2, MTAP, CEP55, CDCA3, BLOC1S1,
RALB, PLCD3, BLOC1S1-RDH5, GCOM1, TMEM126B, GNE, CLMP, ITPRID2, KITLG, CYB5B, GTSE1, PRDX3, NDRG2, PLEKHA1, RNASEH2C, EPB41L1, METTL1, MBD6, TSFM, NDE1, HLA-DMB, PROCR, H2AX, PCSK6, PA2G4,
SELENOO, PRKAB1, RGS2, MAK16, VDAC1, HSDL2, COA4, TOR4A, STAT6, CCNB1, CDC42BPA, LOC100506257, CENPK, BBLN, PSKH1, PECR, DPY19L1, PAFAH1B2, B4GALT5, APLP2, ACBD5, SORD, VMP1, SNORC, VCAN,
FLOT2, CENPM, MCRS1, DCTN2, NHS, ABHD6, CDK4, ARRB1, PHETA2, HMBS, ARL17A, LOC100294341, TTC38, RPS26, PARPBP, BCL10, TMT1B, CAPN5, IGFBP7, PRXL2B, HYLS1, DHRS3, FUNDC1, ESYT1, DNAJC22,
CENPA, ZDHHC16, AURKA, RACGAP1, FOXRED1, TIGD3, KAT5, ALDH3A2, DYNC2I2, SLC3A1, SACK1D, NCAPH2, MXD3, LCLAT1, TGFBR2, INPP1, GNAI1, MAP3K5, NACA, NDFIP2, NOS1AP, LPCAT3, PEX26, PYCR3, CISD2,
ZNF488, RNF26, AKAP5, METTL2A, PDXK, GSKIP, PRR34-AS1, SNX7, DOK4, ELFN2, FCGBP, NEMP1, CPT1A, CS, HSPE1-MOB4, INAVA, ENTPD5, LOXL4, CHKA, STRA13, SLC39A14, RPUSD4, TYMSOS, TSPAN31, TMEM126A,
ARHGAP26, ACSL5, ZC3H10, PERP, SLC41A2, HACL2, PAPSS2, ABHD15, GREB1L, EML4, LPGAT1, TROAP, RNFT1, SLC35E3, FAABTP, FIBP, AGAP2-AS1, ABCG5, NUDT2, MRPS6, PMCH, SLC9B1, NCAPD3, SLC35F5, ANXA4,
TNK2, CNIH4, ELP5, TMEM53, TRIM7, PLBD1, MORC4, EIF3IP1, MMEL1, KIF3B, IFRD2, MTG2, LOC729162, CRYZ, ANK1, SFMBT1, DENND6A, ZNRF2P1, HSPE1, ONECUT2, PLK1, MAT2A, AFAP1L2, MINPP1, ZNF440,
ANXA2, C12orf75, SMPD2, SYTL2, PRELID1, CCDC12, LOC401068, LOC100129215, PRR34, MTUS1, C1orf226, TCF7L2, GMCL1, RPS15, SHB, CNPY2, LGALS4, AHCY, SPC25, SPRYD4, LOC100131132, BMP4, SBF1, BCL2L1, PRELID2,
LOC100507437, TARBP2, RPS19BP1, TOE1, TUBB4B, VPS25, SIRAL1, MYH11, TANK, CEP164, SLC25A20, GNG4, PPM1M, HYAL2, HJURP, VCL, C1orf174, TTLL12, KCTD14, ARHGAP42, BRI3BP, TPX2, GCC2, TEN1, CYP2S1,
PHETA1, EPS8, RBBP7, GGT1, EFNB2, SYS1-DBNDD2, SPR, CISD3, ARHGAP18, AQP11, ATP9A, CWF19L1, MYL6, AMHR2, ABCB10, ANXA2P2, C8orf33, UBE2L3, KCNC4, SORL1, MAP3K11, SMPDL3A, CIDEC, COA3, NDUFS8,
HDHD5, CCDC163, SNORA50C, MIR4469, MRPL43, TGFBR3, DNAJC14, RER1, BRMS1, RPS6KB1, SYS1, LOC646626, DRAP1, CYP3A5, PSRC1, TMEM38B, RASAL2, LGALS3, NIPA2, ACADS, SGK2, PGAM5, SMAGP, ATXN10, KIAA0040,
LOC100507546, DPYD, PLEK2, MIR3656, HSD17B11, TLCD1, MRPL11, ACOT8, DEPDC1, AKR1C3, RNF41, LRRC75B, NDC1, EIF3C, B2M, NUP50, TIMELESS, ZFYVE27, ARL16, ZDHHC6, TOMM5, EFNA2, CD9, STK39, SLC35D2,
CPNE7, XRCC3, RCE1, PPIL6, JMJD4, KLHDC4, ARHGAP27, ALDH2, TNFSF10, ITPK1, CDK1, EI24, C1QTNF9B, EIF5A2, NDUFAF3, KIF20B, TMEM106C, C15orf62, TUSC2, TACO1, SLCO4A1, NADSYN1, ARMH3, AMDHD1, KATNBL1P6,
ARHGAP12, FOXM1, GSTCD, LAMTOR1, DCUN1D5, AGMAT, AGPAT2, CTDSPL, KNSTRN, TRMU, MYEOV, TTC12, LIMA1, MANBAL, PA2G4P4, PRADC1, FGD5-AS1, RPL29, ZDHHC12, IBA57, PRPS2, SLC25A45, PTS, CCDC134, RAD51AP1,
BID, KLF5, FAM174C, TPD52L1, SLC18B1, SLC35E4, SNX21, DLG5, CAPG, TMEM234, AGFG2, DBNDD2, AMIGO2, NR1H3, AOPEP, PRKACB, LARGE1, STARD3, NFS1, IKBIP, DBI, PCOTH, PCLAF, BRIP1, PEX10,
F2RL1, MAML2, CERK, HIKESHI, SLC25A24, BUB1B, PRIM1, TBC1D8, SAPCD2, HP11026, UBE2C, ACSM3, RAD54L, CHCHD5, LOC100130093, MT-TN, PLXNB1, CDKN3, SLC10A5, ATP5MG, FLJ45513, LARP4, SARNP, CLTA, CENPN,
BCL2L15, MRPL20, RPL13P5, NCAPD2, S100A10, ELP6, BCAR1, VIPR1, DFFA, CENPV, RANBP1, TRABD2A, RAB20, ROMO1, EEIG2, ZBED1, DAPK1, NAB1, STEAP1, FGD5, POLD3, DDIAS, BORA, RDH5, AP1S3,
B3GNT1, RABEPK, MKI67, ZNF511, POLR2D, RASGRF2, UBAC1, MRPL40, UMPS, ZSWIM5, FDXACB1, GRPEL1, SGPP2, STEAP2, SZRD1, LOC145694, NGEF, CFL1, DSTNP2, ATAD3A, HLA-DMA, AK2, CCDC51, CCNA2, NUDT4,
THEM4, PKN2, DGCR11, HIPK1, POLD4, CIB1, RERE, PXMP4, TIPE1, PLAAT3, ALG8, AAAS, CLIC1, DAZAP2, ARMC1, KIF20A, LOC643770, RPL41, ARL6IP1, SNX3, TWF2, ARL4C, SNTA1, ORMDL2, TRABD,
CES2, PAICS, MIR4701, LCOR, PTP4A2, CNNM3, SUOX, SERINC5, DNAJB12, SIPA1, GUCD1, SLC4A7, ALG12, HFE, HCCS, PLAC8, CDHR5, NUSAP1, IL17RA, ATP1B3, RNPEPL1, NDUFB8, ABCC4, MUS81, EMC8,
CCNQ, SIVA1, DNAAF19, TRAF4, MZT1, IFT57, SCO2, RAB5IF, SLC49A4, CDC45, BCL7B, CTDSP2, MIR1178, PPP1CA, CAPRIN2, ADGRE5, HSPD1, TYMS, STRAP, DLG2, GBP2, SLCO4A1-AS1, SF3B5, LRRC37A2, SNORD14E,
SGMS2, HIRA, BANF1, NIPAL1, GLRX5, VAMP5, COMMD7, CTSA, GTF2A2, SERPINE2, CHRNA5, ZDHHC24, KIF23, CDC20, CFAP69, APPL2, RHNO1, LGMN, EXOC6, GRK6, CCNB2, CFD, LOC100507424, MAP3K3, ATRIP,
NDUFC2-KCTD14, NLE1, YDJC, PCSK7, TIMM8B, IRAK1, UBAC2, GOLM1

Low expression (539):
ADNP2, KDM6A, FAM20A, RNF24, LSM14A, ENKUR, LCK, PUDP, MEI1, KDM1B, RANBP9, IL12RB2, STS, YTHDF2, TRIM54, NKPD1, MYBPC3, GPATCH1, ARID1B, ZNF614, SETD5, LTK, LOC100506730, MIA3, CRNKL1,
SCARF1, SOCS1, CATSPERZ, HHIPL2, LOC100506207, RASA4CP, JARID2, GARIN1A, CCDC181, COG1, CERS1, COX11, GDF1, STK40, ZNF710, SNORD1A, ZNF507, SEC23B, FHIP1A, NOXRED1, SMAD9, WASF2, AHDC1, CDKAL1, SLIT1,
PTPRN, WRNIP1, RNMT, CEBPG, LCT, KCTD13, TCAF2, ACP7, SMAD4, ZMYND12, RSPO1, KAT14, CPNE5, SLC5A4, BCL2A1, CYTH1, HIVEP1, HIF1A-AS2, CCDC146, STK35, ZNF337, RYBP, ARID1A, EXOC2, SLC9A5,
NFE2, CFAP61, GRIN3B, MCUR1, KCNQ1OT1, CATSPERH, A1BG-AS1, RCOR3, VPS16, ARIH1, PARD6G-AS1, TBR1, NIM1K, TSPAN10, ZCCHC3, URI1, PHRF1, EMC1, CILP2, GPCPD1, CDH26, UBOX5, NUP153, SDCBP2-AS1, CLIC2,
SRBD1, SYF2, ZNF85, MDS2, KDM3A, PANK2, POLI, TBC1D20, FAM76A, TNKS, KLF9, SDCBP2, MUC6, ATF3, PLD3, YOD1, LPAR2, UBR4, RNF39, GPI, PET117, MKRN2, GZF1, STXBP4, HIF1A,
NAPB, GHRL, UBE2O, FAM86HP, PDE5A, ZSWIM9, VWCE, SNORA5B, ZKSCAN1, DZANK1, ESF1, TMEM88, ATG7, C19orf12, CBLB, ARMH1, HELZ, PTOV1-AS1, HNRNPUL2, GMEB1, SMAP1, CEP89, SLC35B3, LOC100287329, TNFRSF18,
ESPN, AP2A2, ZBTB40, CLDND1, AK4, EIF4G3, COL5A3, SMC5-DT, CAMK2A, SMA4, PTPRA, ZNF497, TNFSF4, TET1, FLCN, GARRE1, DHDDS, DUSP10, LCP1, KCNN3, CD14, POLR3C, IRGQ, LOC648987, NUDT17,
TUG1, RHCE, PITHD1, E2F3, ZNF407, SEC61G, NECTIN4, PDE4DIP, CPS1, SLC4A9, NFATC4, SNORD54, SNORD98, KDM6B, KAT7, C17orf107, ANKRD27, ATRN, USP48, TMEM50A, HAPSTR1, TMEM230, RIOK1, TRIB3, DNASE1,
ZNF146, PDE4B, DYRK1A, TAMM41, HNRNPUL2-BSCL2, RNF115, TTC17, EPS15L1, DNAJC6, LTC4S, PSMF1, MEF2D, RRN3, THUMPD3, LINC02878, ITGB7, CUL9, FTCDNL1, MTURN, NRCAM, SLX1A-SULT1A3, AKIRIN2, MICOS10, SRP14-DT, DUSP2,
ZNF133, VPS53, PDE2A, TRIM44, SNX29, STX12, ABL2, PCTP, SEC13, ZNF766, GSK3B, CCDC102B, SLIRP-OT1, ZCWPW2, AKAP8L, PFKFB4, MED13L, DDIT4, ZFPL1, PLA2G4C, GNPTAB, ARLN, MKKS, SRGAP3, CRAMP1,
CATSPERD, MAPKAPK2, PRKAR1A, RBBP5, POP4, PROM2, APOL4, MIR4653, LZTS2, ZNF714, TUT1, BPTF, WDR88, SMIM13, PEX6, DBP, ELL, USP47, SNN, EPG5, SLC35E1, ZNF343, ELAPOR1, TRMT6, SNRPE,
AANAT, MEIOB, NEDD9, LOC100130705, ITIH4, LOC401052, OSBP, DNAI7, AEBP1, ADCY4, MFAP4, NANP, RPS10P7, SMIM26, MIR1292, TNXB, RCC2, BRPF1, CCNP, MED12, SPDYE1, VIPAS39, STX3, NRXN2, GPR146,
MGME1, PARN, SSR1, LOC100130357, ZSWIM6, CRABP2, CFAP206, PFKFB2, UBR2, LOC339666, UBA3, CRELD1, SBF2-AS1, MIR4743, C1orf54, SNORA48, ZNF567, SEMA7A, WASH2P, CSNK2A1, NOL7, COLQ, MYH7B, VHL, BCAS3,
ZSCAN9, STMP1, THAP8, RBAK, TNS1, GREB1, LDB3, ID3, FAM78A, SNRPB2, PPFIA4, ATP6V1B2, ARHGEF6, LIN37, SIDT1, SIN3B, CLIC4, SYTL3, TEX28, CSK, ST20, GPR156, SLC25A13, LOC554206, SH3BP5,
HECTD1, LIMK2, LOC283887, GTF3A, ZNF260, PCAT6, IDH2, FTCD, BBS9, TULP4, IQCK, MAN2B1, ARK2N, USP7, POLR3F, COL16A1, PDZD4, HOXA5, RSRC1, TASP1, PGBD2, CTNND1, LOC100506674, CHD2, PRKCH,
SNW1, IL11, CRBN, SLX1A, KDM7A, ZC3H6, LOC100133039, CLK3, PNCK, PIP5KL1, ARHGAP30, KCTD12, SLC26A5, ZC3H11A, ARL8B, USF2, RIMOC1, GPATCH3, RNA28S5, CSRP1, ZFYVE1, CAND2, MITF, EFL1, INTS10,
RASA1, ZNF408, DTNB, ZNF14, KIAA1614, DRP2, ITGAX, SNORA3B, NCSTN, NRSN2, EPHB3, NODAL, TKTL1, RIT1, ZNF761, APOBR, HCLS1, VPS4B, C3orf49, SNORD110, PLCB1, PKLR, CHMP7, FBXL16, SNORD58C,
SAXO2, SULT1A3, DLK2, POMZP3, RALBP1, VGLL4, PDE8B, TRIM9, PRSS8, FAM174B, ZNF853, TMX2-CTNND1, PIP5K1A, SNORA21, SNORD38A, LOC645513, PTPN2, H2BC18, NSFL1C, ZNF24, SNX27, CD160, FLJ23867, RAB3GAP2, DICER1,
POU2F1, GGA3, WBP2, MIR3655, TMEM44-AS1, NEDD1, LTB, ARHGEF2, ZNF292, PRKCSH, PRKAB2, EIF2AK3, SRP54, EPRS1, SLC17A7, ANKZF1, SYMPK, WEE1, CDYL, POLR3D, CIMIP7, MCAM, APOE, DQX1, ACP5,
MUL1, POGZ, SMG1P3, CHRD, TRIM22, MUC20, SH3KBP1, AUTS2, SYNE4, DNAI4, GNA13, DISP2, SPARCL1, ATXN7L3B, HTATSF1P2, PIK3IP1, VANGL2, SMAD2, FES, YLPM1, VPS54, ULK3, C9orf152, PIPOX, ISG20,
LOC100505716, DUSP1, SPON2, LETM2, DYSF, RAB2B, LOC100129781, RRAGB, TMEM45A, SNORD1C, SNHG3, ZNF611, SENP7, LOC100127974, TBC1D7, MT-TW, NUDT19, NARS1, ADGRG1, GNRH2, ZNF23, ZNF181, GRID2IP, LOC100287015, GOLGA2,
VPS33B, C22orf23, VEPH1, SRRM1, NOAZFP, ZBTB14, VPS8, TTLL3, CSGALNACT2, PCLO, ACYP2, PCYOX1L, SBF2, PET100
